Gene list: PMC4682820-pgen.1005734.s010.xls-Age-regulated STAT1 targets-List Of Age-Regulated STAT1 ChIP-seq Targets STAT1
Species: Homo sapiens
Database: Enrichr library Rummagene transcription factors
Study: PMC4682820
Set type: gene sets mined from supplementary tables of open-access papers
Resource: https://rummagene.com/

Genes (12):
DTX3L IFITM1 IFITM3 LY6E NUB1 PARP14 RBCK1 RIGI SAMD9L SAMHD1 STOML1 TAP1
